Organism: Homo sapiens
Source: Harmonizome dataset GeneSigDB Published Gene Signatures
Set type: PubMedID
Association: gene-PubMedID associations by PubMedID of publication reporting gene signature
Measurement: association by data aggregation

Genes (13):
TWIST1, TCEA1, TRIM9, DPYSL2, CEBPD, BEX1, CEMIP, C1R, ID2, MEIS1, FBN2, PAPPA, BEX4

Gene list: 15326482-Table3b
Study: PMID:15326482
Link: http://genesigdb.org/genesigdb/signaturedetail.jsp?signatureId=15326482-Table3b
